DMP1
Homo sapiens, Harmonizome dataset Pathway Commons Protein-Protein Interactions

dentin matrix acidic phosphoprotein 1. Dentin matrix acidic phosphoprotein is an extracellular matrix protein and a member of the small integrin binding ligand N-linked glycoprotein family. This protein, which is critical for proper mineralization of bone and dentin, is present in diverse cells of bone and tooth tissues. The protein contains a large number of acidic domains, multiple phosphorylation sites, a functional arg-gly-asp cell attachment sequence, and a DNA binding domain. In undifferentiated osteoblasts it is primarily a nuclear protein that regulates the expression of osteoblast-specific genes. During osteoblast maturation the protein becomes phosphorylated and is exported to the extracellular matrix, where it orchestrates mineralized matrix formation. Mutations in the gene are known to cause autosomal recessive hypophosphatemia, a disease that manifests as rickets and osteomalacia. The gene structure is conserved in mammals. Two transcript variants encoding different isoforms have been described for this gene. [provided by RefSeq, Jul 2008] (NCBI Entrez Gene Database, 1758)

Link: http://www.ncbi.nlm.nih.gov/gene/1758
Set type: interacting protein
Association: protein-protein associations from low-throughput or high-throughput protein-protein interaction data
Measurement: association by data aggregation

Genes (4):
- CD44 (CD44 molecule (IN blood group))
- CFH (complement factor H)
- HNF4A (hepatocyte nuclear factor 4 alpha)
- UBC (ubiquitin C)
